Organism: Homo sapiens
Source: Enrichr library Rummagene transcription factors
Set type: gene sets mined from supplementary tables of open-access papers
Resource: https://rummagene.com/

Genes (10):
BRCA1, CEBPD, E2F1, E2F2, E2F7, ETS1, EZH2, FOXM1, MYBL2, PSIP1

Set: PMC7145661-gkz1046.nxml--E2F3 E2F3
Study: PMC7145661
